Compound: PD092850
Species: Homo sapiens
Database: Probes & Drugs

Targets (4):
- NR3C1 (nuclear receptor subfamily 3 group C member 1): biochemical pActivity 9.7
- AR (androgen receptor): biochemical pActivity 6.96
- NR3C2 (nuclear receptor subfamily 3 group C member 2): biochemical pActivity 7.32
- PGR (progesterone receptor): biochemical pActivity 7.42
